Organism: Homo sapiens
Source: Harmonizome dataset GeneRIF Biological Term Annotations
Set type: biological term
Association: gene-biological term associations from literature-supported statements describing functions of genes
Measurement: association by literature curation

Genes (12):
- CD226 (CD226 molecule)
- EPAS1 (endothelial PAS domain protein 1)
- ITPA (inosine triphosphatase)
- MEAF6 (MYST/Esa1 associated factor 6)
- MIR148A (microRNA 148a)
- MIR20B (microRNA 20b)
- NEWENTRY
- PDGFRA (platelet derived growth factor receptor alpha)
- PDGFRB (platelet derived growth factor receptor beta)
- PHF1 (PHD finger protein 1)
- YWHAE (tyrosine 3-monooxygenase/tryptophan 5-monooxygenase activation protein epsilon)
- ZC3H7B (zinc finger CCCH-type containing 7B)

Set: ess
